Organism: Homo sapiens
Source: miEAA, NPInter mature

microRNAs (50):
hsa-miR-103a-2-5p, hsa-miR-1205, hsa-miR-1286, hsa-miR-1302, hsa-miR-130a-3p, hsa-miR-138-1-3p, hsa-miR-139-3p, hsa-miR-18a-3p, hsa-miR-18b-3p, hsa-miR-1912-3p, hsa-miR-197-3p, hsa-miR-199a-3p, hsa-miR-199b-3p, hsa-miR-21-3p, hsa-miR-23a-3p, hsa-miR-23b-3p, hsa-miR-23c, hsa-miR-26a-2-3p, hsa-miR-3128, hsa-miR-3129-5p, hsa-miR-3132, hsa-miR-3138, hsa-miR-3151-5p, hsa-miR-3162-5p, hsa-miR-338-3p,
hsa-miR-339-3p, hsa-miR-421, hsa-miR-4280, hsa-miR-4298, hsa-miR-452-3p, hsa-miR-4735-3p, hsa-miR-485-3p, hsa-miR-548b-3p, hsa-miR-548c-3p, hsa-miR-548e-3p, hsa-miR-548f-3p, hsa-miR-548k, hsa-miR-562, hsa-miR-568, hsa-miR-589-3p, hsa-miR-593-3p, hsa-miR-603, hsa-miR-605-5p, hsa-miR-643, hsa-miR-656-3p, hsa-miR-7-1-3p, hsa-miR-7-2-3p, hsa-miR-888-3p, hsa-miR-890, hsa-miR-921

microRNA set: BBX
